nickel cation binding (GO:0016151)
Mus musculus, miEAA, GO Annotations indirect mature

microRNAs (19):
mmu-miR-466f-3p, mmu-miR-15a-5p, mmu-miR-1967, mmu-miR-212-3p, mmu-miR-96-5p, mmu-miR-329-3p, mmu-miR-379-5p, mmu-miR-669f-3p, mmu-miR-124-3p, mmu-miR-582-5p, mmu-miR-362-3p, mmu-miR-1839-5p, mmu-miR-709, mmu-miR-298-5p, mmu-miR-467f, mmu-miR-1193-5p, mmu-miR-804, mmu-miR-466i-3p, mmu-miR-132-3p
